AICARDI-GOUTIERES SYNDROME 1
Homo sapiens, DisGeNET, all sources

UMLS: C0796126
Class: Disease or Syndrome

Score 0.3 or more (6):
TREX1, ADAR, USP18, SAMHD1, IFIH1, RNASEH2B

Score 0.1 to 0.3 (1):
ATRIP
